# Pyogenic granuloma of skin

Organism: Homo sapiens
Source: DisGeNET, all sources
Class: Neoplastic Process

Score below 0.1, mostly text-mined (10):
BRAF, C5AR1, EPHB2, FLT4, GNAQ, IGF2, IL6, KDR, MAPK1, GNA14

UMLS: C0263218
